# PMC3962334-pone.0088950.s001.pdf-25-STAT5B STAT5B

Organism: Homo sapiens
Source: Enrichr library Rummagene transcription factors
Set type: gene sets mined from supplementary tables of open-access papers
Resource: https://rummagene.com/

Genes (19):
- CDH4 (cadherin 4)
- ITGA3 (integrin subunit alpha 3)
- ITGA5 (integrin subunit alpha 5)
- ITGA6 (integrin subunit alpha 6)
- ITGAV (integrin subunit alpha V)
- ITGBL1 (integrin subunit beta like 1)
- LAMB1 (laminin subunit beta 1)
- LAMC1 (laminin subunit gamma 1)
- PCDH18 (protocadherin 18)
- PCDHB10 (protocadherin beta 10)
- PCDHB9 (protocadherin beta 9)
- RAC2 (Rac family small GTPase 2)
- RND3 (Rho family GTPase 3)
- SMAD3 (SMAD family member 3)
- STAT3 (signal transducer and activator of transcription 3)
- STAT5B (signal transducer and activator of transcription 5B)
- TJP2 (tight junction protein 2)
- TPM1 (tropomyosin 1)
- WNT5A (Wnt family member 5A)

Study: PMC3962334
